Organism: Homo sapiens
Source: Enrichr library PFOCR Pathways 2023
Set type: genes read from a pathway figure of a published paper
Resource: https://pfocr.wikipathways.org/

Genes (28):
BAD, BCL2, BCR, BRCA1, CASP9, CCND1, CD19, CDC37, FAS, GAL, GIP, GRB2, IRS1, MDM2, MTOR, MYC, PBK, PDK1, PTEN, RAC1, RAF1, RBL2, RXRA, SYK, TLR2,
TLR4, TSC1, TSC2

Set: PMC6828590 F11
Study: PMC6828590
